GO0000293 ferric chelate reductase activity
Mus musculus, miEAA, miRWalk GO mature

microRNAs (1):
mmu-miR-15a-5p
